Disease: sea-blue histiocyte syndrome
Species: Homo sapiens
Database: GenCC gene-disease validity submissions
Identifier: MONDO:0010017

Genes (1):
- APOE (apolipoprotein E): limited (autosomal dominant, Labcorp Genetics (formerly Invitae)) PMID:208534 PMID:11095479
